Organism: Homo sapiens
Source: KEA3, ARCHS4.coexp library
Content: genes co-expressed with the kinase across public RNA-seq samples

Co-expressed genes (300):
UNC13A, PDZD4, SLC6A17, PHYHIP, SYNPO, PIANP, ZBTB4, SPTAN1, KIF1A, ZDHHC8, CDK5R2, APBB1, CACNG7, NACC1, DLG4, MTSS2, STXBP1, TTBK1, SNPH, USF2, MEGF8, DVL1, AGAP2, PSD, CBX7,
PTPN23, SPTBN4, BRSK1, AGAP3, PLPPR2, KNDC1, ATP13A2, NXPH3, IQSEC3, RUNDC3A, RAB6B, SLC25A23, KCTD2, PNMA8B, GDI1, TLE5, APP, MAPK8IP1, MAPK8IP2, ZBTB47, RPH3A, TEF, WDTC1, NGEF, MAPK8IP3,
HCN2, ATP6V0C, MAP4, SKI, RUSC2, KCNJ4, NDRG2, KIF3C, EVI5L, ATP2B3, PPP2R5B, PRRT1, DGKZ, DGCR2, RAP1GAP, PRKCG, LIMK1, NRGN, IQSEC1, SV2A, LGI3, LMTK1, HPCAL4, WBP2, JPH3,
GABBR1, KCNAB2, SIRPA, PKD1, THY1, ZMIZ2, OLFM1, LRP3, PITPNM1, TMEM132A, PIP4K2B, GRIN1, CA11, DAGLA, ATP1A3, TMEM151A, ADGRL1, SHANK1, DNM1, TTYH3, YWHAG, TOLLIP, MAPK11, REXO1, TNPO2,
BSN, KCTD17, GABRD, NSMF, PACSIN1, CLPTM1, ITPK1, MAP1A, UNC5A, EPB41L1, CEND1, SPTBN2, ADD1, CAMTA2, RAB3A, TUBB4A, PDE2A, KIAA0513, CHRM1, KLC2, ADAM11, ABR, SGSM2, SLC25A22, NDRG4,
FBXL16, DNAJC5, RAB11FIP3, SLC8A2, SRCIN1, MAP7D1, DIRAS1, TPPP, DNAJB2, NFIX, NRXN2, TMEM259, TAOK2, DDN, MTURN, CEP170B, DYNLL2, TBC1D9B, PRKAR1B, PRR12, SYNGR1, PPFIA4, PHF24, SREBF2, PDXP,
SCAMP5, INF2, ABHD17A, PANX2, ANKRD24, PITPNM3, LMTK3, JPH4, ATN1, LRRC4B, NUCB1, B3GAT1, DLGAP3, NDST1, CASKIN1, SEPTIN5, ARHGEF17, FBXO41, FAM168A, INTS1, FAM131B, HRH3, NCS1, IGSF8, SNCB,
CAMKK1, SNRNP70, GNB1, CADM3, CPLX2, NCDN, BRSK2, RIMS3, NCOR2, ACAP3, MAPT, SLC17A7, CAMK2B, NISCH, KCNC3, TMEM184B, SYNGAP1, PKD1P1, FBXL19, FAIM2, LYNX1, FAM163B, DKK3, MAPRE3, KCNS1,
GPR162, PLEKHM2, PRRT2, GRINA, TMEM151B, STX1B, GAS7, DAB2IP, CLSTN3, ARHGEF25, KIFC2, CPLX1, THRA, TFE3, PAQR6, ABCA2, STMN3, ATXN7L3, KCNJ9, CRTC1, ARHGEF11, MPRIP, MAP3K10, LENG8, SULT4A1,
SMIM10L2A, SCN1B, PPFIA3, CHST1, PPP3R1, KCNT1, MXD4, MLLT1, BCL2L2, ADGRB1, MGAT5B, NACC2, CDC42BPB, BTBD2, CTIF, ATP2B2, DUSP8, SBF1, SYN1, CALM3, CLSTN1, RNF187, KIF5A, PPP1R12C, SH3BP5L,
ASPNAT, PNPLA6, PALM, ELFN2, ZER1, RIMS4, NLGN2, KLF16, CNTNAP1, TNK2, PRKACA, PRRC2A, NPTXR, ZNF358, KCNH3, SCAF1, TMEM59L, ADGRB2, APLP1, PTPA, AP2A1, TOM1L2, IDS, PACS2, ARF3,
GIT1, CAMK2A, KCNQ2, VAMP2, PPP2R2C, GNAO1, PPP1R9B, IQSEC2, ZC3H7B, HDAC5, ABHD8, CLIP3, ZNF865, SYN2, NEURL4, ARHGEF4, MINK1, CLIP2, PI4KA, GSK3A, NYAP1, DCTN1, CAMKK2, FAM219A, SYP

Kinase: PIP5K1C (phosphatidylinositol-4-phosphate 5-kinase type 1 gamma)
